# digit epidermis

Organism: Mus musculus
Source: Alliance of Genome Resources curated wild-type expression
Aspect: anatomical structure

Genes expressed here (5):
- Fras1 (Fraser extracellular matrix complex subunit 1): (TS24, RNA in situ) PMID:17240369
- Frem1 (Fras1 related extracellular matrix protein 1): (TS24, RNA in situ) PMID:17240369
- Ivl (involucrin): (TS24, immunohistochemistry) PMID:23439395
- Krt6b (keratin 6B): (TS24, immunohistochemistry) PMID:23439395
- Krt86 (keratin 86): (TS24, immunohistochemistry) PMID:23439395

Further genes annotated to more specific terms (2):
Daam2, Ppp1r1a

Identifier: EMAPA:36388
Parent terms: part of digit skin
Child terms with annotated genes: hindlimb digit epidermis (1); forelimb digit epidermis (1)
